Gene list: Lymphatic Endothelial Cell -Subcapsular Sinus Ceiling (id:371)
Species: Homo sapiens
Database: Enrichr library HuBMAP ASCT plus B augmented w RNAseq Coexpression
Set type: marker genes of a cell type
Resource: https://hubmapconsortium.github.io/ccf-asct-reporter/

Genes (99):
- ABI3BP (ABI family member 3 binding protein)
- ACKR4 (atypical chemokine receptor 4)
- ADGRL4 (adhesion G protein-coupled receptor L4)
- AFAP1L1 (actin filament associated protein 1 like 1)
- AOX1 (aldehyde oxidase 1)
- ARHGAP29 (Rho GTPase activating protein 29)
- ARHGEF28 (Rho guanine nucleotide exchange factor 28)
- ARSJ (arylsulfatase family member J)
- ASPH (aspartate beta-hydroxylase)
- ATP8B1 (ATPase phospholipid transporting 8B1)
- AXL (AXL receptor tyrosine kinase)
- BGN (biglycan)
- C1QTNF5 (C1q and TNF related 5)
- CAV1 (caveolin 1)
- CAV2 (caveolin 2)
- CCDC80 (coiled-coil domain containing 80)
- CD59 (CD59 molecule (CD59 blood group))
- COL12A1 (collagen type XII alpha 1 chain)
- COL16A1 (collagen type XVI alpha 1 chain)
- COL4A1 (collagen type IV alpha 1 chain)
- COL5A2 (collagen type V alpha 2 chain)
- CRIM1 (cysteine rich transmembrane BMP regulator 1)
- CTHRC1 (collagen triple helix repeat containing 1)
- DDR2 (discoidin domain receptor tyrosine kinase 2)
- EFEMP1 (EGF-like fibulin extracellular matrix protein 1)
- EGFR (epidermal growth factor receptor)
- EHD2 (EH domain containing 2)
- EMP1 (epithelial membrane protein 1)
- EPAS1 (endothelial PAS domain protein 1)
- EPS8 (EGFR pathway substrate 8, signaling adaptor)
- EVA1A (eva-1 homolog A, regulator of programmed cell death)
- EXT1 (exostosin glycosyltransferase 1)
- FAM114A1 (family with sequence similarity 114 member A1)
- FAP (fibroblast activation protein alpha)
- FBN1 (fibrillin 1)
- FHL2 (four and a half LIM domains 2)
- FKBP9 (FKBP prolyl isomerase 9)
- FN1 (fibronectin 1)
- FOXL1 (forkhead box L1)
- FRMD6 (FERM domain containing 6)
- FSTL1 (follistatin like 1)
- GNG12 (G protein subunit gamma 12)
- HSPG2 (heparan sulfate proteoglycan 2)
- IGFBP3 (insulin like growth factor binding protein 3)
- IGFBP6 (insulin like growth factor binding protein 6)
- IL6ST (interleukin 6 cytokine family signal transducer)
- ITGA2 (integrin subunit alpha 2)
- ITGAV (integrin subunit alpha V)
- ITGB1 (integrin subunit beta 1)
- ITGBL1 (integrin subunit beta like 1)
- KDELR3 (KDEL endoplasmic reticulum protein retention receptor 3)
- LAMA4 (laminin subunit alpha 4)
- LAMB1 (laminin subunit beta 1)
- LIMA1 (LIM domain and actin binding 1)
- LMO7 (LIM domain 7)
- LOX (lysyl oxidase)
- LRIG3 (leucine rich repeats and immunoglobulin like domains 3)
- LTBP2 (latent transforming growth factor beta binding protein 2)
- LUM (lumican)
- LURAP1L (leucine rich adaptor protein 1 like)
- MAMDC2 (MAM domain containing 2)
- MEDAG (mesenteric estrogen dependent adipogenesis)
- MET (MET proto-oncogene, receptor tyrosine kinase)
- NNMT (nicotinamide N-methyltransferase)
- NT5E (5'-nucleotidase ecto)
- NTN4 (netrin 4)
- NUDT4 (nudix hydrolase 4)
- OSMR (oncostatin M receptor)
- PAM (peptidylglycine alpha-amidating monooxygenase)
- PARVA (parvin alpha)
- PHLDB2 (pleckstrin homology like domain family B member 2)
- PLA2R1 (phospholipase A2 receptor 1)
- PLAT (plasminogen activator, tissue type)
- PLOD2 (procollagen-lysine,2-oxoglutarate 5-dioxygenase 2)
- PLSCR4 (phospholipid scramblase 4)
- POSTN (periostin)
- PPFIBP1 (PPFIB scaffold protein 1)
- PPIC (peptidylprolyl isomerase C)
- PRRX1 (paired related homeobox 1)
- PRSS23 (serine protease 23)
- PTPN21 (protein tyrosine phosphatase non-receptor type 21)
- PTPRK (protein tyrosine phosphatase receptor type K)
- RND3 (Rho family GTPase 3)
- S100A16 (S100 calcium binding protein A16)
- SERPINE1 (serpin family E member 1)
- SH3D19 (SH3 domain containing 19)
- SNAI2 (snail family transcriptional repressor 2)
- SNX7 (sorting nexin 7)
- SRPX (sushi repeat containing protein X-linked)
- SRPX2 (sushi repeat containing protein X-linked 2)
- SYNC (syncoilin, intermediate filament protein)
- SYNPO (synaptopodin)
- TEAD1 (TEA domain transcription factor 1)
- THSD4 (thrombospondin type 1 domain containing 4)
- TM4SF1 (transmembrane 4 L six family member 1)
- UACA (uveal autoantigen with coiled-coil domains and ankyrin repeats)
- VEGFC (vascular endothelial growth factor C)
- WWTR1 (WW domain containing transcription regulator 1)
- YAP1 (Yes1 associated transcriptional regulator)
